MFF
Homo sapiens, miEAA, NPInter mature

microRNAs (62):
- hsa-miR-106a-3p
- hsa-miR-10a-3p
- hsa-miR-1226-3p
- hsa-miR-1267
- hsa-miR-1269a
- hsa-miR-1293
- hsa-miR-1304-5p
- hsa-miR-130b-3p
- hsa-miR-1323
- hsa-miR-1324
- hsa-miR-134-5p
- hsa-miR-138-2-3p
- hsa-miR-139-3p
- hsa-miR-144-3p
- hsa-miR-145-3p
- hsa-miR-154-3p
- hsa-miR-15b-3p
- hsa-miR-16-1-3p
- hsa-miR-1827
- hsa-miR-185-3p
- hsa-miR-1911-3p
- hsa-miR-199a-3p
- hsa-miR-199b-3p
- hsa-miR-2116-3p
- hsa-miR-219a-5p
- hsa-miR-221-3p
- hsa-miR-27a-3p
- hsa-miR-27b-3p
- hsa-miR-296-3p
- hsa-miR-299-3p
- hsa-miR-300
- hsa-miR-3118
- hsa-miR-3126-3p
- hsa-miR-3127-5p
- hsa-miR-3154
- hsa-miR-3158-3p
- hsa-miR-3180-3p
- hsa-miR-3185
- hsa-miR-32-3p
- hsa-miR-363-3p
- hsa-miR-367-3p
- hsa-miR-377-3p
- hsa-miR-381-3p
- hsa-miR-4259
- hsa-miR-501-3p
- hsa-miR-505-3p
- hsa-miR-513a-3p
- hsa-miR-514b-3p
- hsa-miR-518a-3p
- hsa-miR-527
- hsa-miR-548a-3p
- hsa-miR-548e-3p
- hsa-miR-548f-3p
- hsa-miR-548g-3p
- hsa-miR-548o-3p
- hsa-miR-576-3p
- hsa-miR-582-3p
- hsa-miR-593-3p
- hsa-miR-653-5p
- hsa-miR-655-3p
- hsa-miR-762
- hsa-miR-876-3p
